# Decubitus ulcer

Organism: Homo sapiens
Source: Enrichr library Jensen DISEASES
Set type: genes associated with a disease
Resource: http://diseases.jensenlab.org/

Genes (10):
TTR FGF2 MDS2 ZC3H12D ABRA NHS SETD2 ALB OSCAR BSN
